Organism: Homo sapiens
Source: ChEA3 tissue library, adipose
Content: genes co-expressed with the factor in samples of this tissue

Co-expressed genes (300):
MS4A7, MSR1, NPL, CD86, NLRC4, CCR1, TASL, CTSS, CD84, FPR3, MS4A4A, TDRD6, SLC7A7, TNFRSF11A, PIK3AP1, SYK, MARCHF1, DHRS9, LCP1, NCKAP1L, GPR183, BTK, LAPTM5, RNASE6, C1orf162,
TLR8, IGSF6, DCSTAMP, SHTN1, LIPA, TM6SF1, CD300LB, HAVCR2, PLEK, NCEH1, PPT1, CYBB, MFSD1, CD53, FCGR3A, SLAMF8, IQGAP2, FCHO2, CD68, TLR1, MS4A6E, CD180, PTPRO, EVI2A, CPVL,
LYZ, ADA2, PIK3R5, SLAMF7, CCR5, SLAMF9, ADGRE4P, TREM2, RAB39A, GPRIN3, TNFSF8, FUCA1, PLA2G7, DNASE2B, ABCG2, KCNJ5-AS1, IFI30, GALC, PLBD1, PTAFR, GPNMB, ARRB2, C5AR1, RGS1, ACP5,
CCDC88A, C3AR1, OTULINL, FBP1, CD52, SIGLEC9, ARL11, PARVG, SDS, GM2A, CD300C, P2RX7, MREG, CYP27A1, MS4A6A, CLEC4A, TM4SF19, IFNLR1, ITGB2, TIPE2, ST14, DOCK2, VNN1, CAB39, C9orf72,
MEIKIN, HCLS1, CD4, TBC1D8, SLA, DOCK3, LILRB4, CD300A, NCF2, CMKLR1, DLEU7, CD163, GSAP, MS4A14, LY86, EVI2B, IL10RA, ADORA3, BCL2A1, ITGAX, SLC29A3, AQP9, LY75, CLEC7A, FCER1G,
SLC37A2, IL1RN, ETNK1, HK3, RNF13, FGR, SPP1, AOAH, CSGALNACT2, WDFY4, DMXL2, PILRA, MAFB, RAB42, PTPRE, VWA5A, KCNK13, ATP6V1B2, C2, TNFSF13, HLA-DMB, SGK3, KCNJ1, IRF5, KCNAB2,
VAMP8, TEC, TM4SF19-DYNLT2B, MPP1, PLXNC1, GPC4, HLA-DRA, SELENOP, AIF1, CTSZ, MERTK, MRC1, MMP7, NFAM1, C1QB, WDR11, GPR137B, PIK3CG, TENT2, FKBP15, LYN, KMO, TREML1, SLC18B1, ARHGAP30,
SUCNR1, AP1S2, MACROH2A1, THEMIS2, ITGAM, LRRC25, FLT3, SLC11A2, CCSAP, TTYH2, PRKCB, IL13RA1, SIGLEC18P, GGTA1P, PRKACB, GUSB, CCRL2, SAMSN1, SH3BGRL, EMILIN2, TMEM86A, ABCC5, S100Z, LCP2, RAB7B,
LTA4H, HCK, M6PR, CREBL2, CSF1R, FERMT3, CXorf38, AGO4, HEXB, DPEP2, TDRD3, FTL, PTPRJ, CYTH4, SLCO2B1, DENND1B, AC098828.3, RASSF2, TLR5, VSIG4, TBXAS1, PLCB2, RCSD1, CD33, FGL2,
CXCL16, FCGR2B, CTSB, FCGR2C, SLC15A3, CD28, RP4-576H24.2, TRIM14, GPR34, DSC2, TLR7, PTPN7, OR6R2P, ABI1, CLECL1, MYD88, ST18, C2CD5, ZNF185, LILRB1, WIPF1, ADGRE2, TFCP2L1, AGFG1, IL18,
APLP2, CD300LF, RPS6KA1, ADAM28, IFNGR1, DNAJC5B, GPSM3, HLA-DPA1, TDP2, RBM47, NAAA, SKAP2, NAGA, VAV3, PSEN1, CD72, CREG1, FRMD4B, GPCPD1, FCMR, CLEC12B, SASH3, STX7, CPNE8, HECA,
WWP1, FCGBP, GNA15, OR8G5, ANAPC4, HSD17B11, MAN1A1, TLDC2, GCLC, LHFPL2, MEP1A, CHIT1, TGFA, PDK4, TXLNB, GIMAP2, LGALS9, PLEKHF2, TIFAB, RNASET2, FBXL3, CD83, ST3GAL5, LITAF, XXBAC-BPG111L9.8

Transcription factor: TFEC (transcription factor EC)
